Set: Acute monocytic leukemia
Species: Homo sapiens
Database: Enrichr library Jensen DISEASES
Set type: genes associated with a disease
Resource: http://diseases.jensenlab.org/

Genes (10):
SPINK13, SWI5, RPP21, MYO1F, NFIA-AS1, BLTP2, CAB39L, TRIM39-RPP21, FAM120A, ZNF580
